Organism: Mus musculus
Source: Alliance of Genome Resources curated wild-type expression
Aspect: anatomical structure

Genes expressed here (5):
- Mdk (midkine): (TS21, western) PMID:8537330
- Afp (alpha fetoprotein): (TS24, western) PMID:12297623
- Enpp2 (ectonucleotide pyrophosphatase/phosphodiesterase 2): (TS19, western) PMID:16829511; (TS20, western) PMID:16829511; 4 more
- Sftpa1 (surfactant associated protein A1): (TS26, western) PMID:26847765
- Alb (albumin): (TS24, western) PMID:12297623

Structure: amniotic fluid
Identifier: EMAPA:36771
Parent terms: is a body fluid or substance; part of amniotic cavity
